TG(22:1(13Z)/22:5(7Z,10Z,13Z,16Z,19Z)/22:5(4Z,7Z,10Z,13Z,16Z))
Homo sapiens, Harmonizome dataset HMDB Metabolites of Enzymes

Link: http://www.hmdb.ca/metabolites/HMDB51876
Set type: metabolite
Association: protein-metabolite associations by manual literature curation
Measurement: association by literature curation

Genes (34):
APOA1, APOA4, APOA5, APOB, APOC3, APOE, CD36, CEL, CES1, CETP, CPT1A, CPT1B, CPT2, DGAT1, DGAT2, LIPA, LIPC, LIPE, LIPF, LIPG, LPL, MGLL, MOGAT1, MOGAT2, MOGAT3,
MTTP, P4HB, PLB1, PNLIP, PNLIPRP1, PNLIPRP2, PNPLA3, PNPLA4, SLC27A1
